TM4SF1-AS1
Homo sapiens, Enrichr library lncHUB lncRNA Co-Expression

Set type: genes whose expression correlates most with the named gene across public RNA-seq samples
Resource: https://amp.pharm.mssm.edu/lnchub/

Genes (100):
- AARD (alanine and arginine rich domain containing protein)
- ACTL6A (actin like 6A)
- ANXA3 (annexin A3)
- AP1M2 (adaptor related protein complex 1 subunit mu 2)
- ARFIP2 (ARF interacting protein 2)
- ARHGAP8 (Rho GTPase activating protein 8)
- AZGP1 (alpha-2-glycoprotein 1, zinc-binding)
- BIK (BCL2 interacting killer)
- C11orf52 (chromosome 11 open reading frame 52)
- C2CD4D (C2 calcium dependent domain containing 4D)
- CANT1 (calcium activated nucleotidase 1)
- CBR3 (carbonyl reductase 3)
- CENPX (centromere protein X)
- CHMP4C (charged multivesicular body protein 4C)
- COA6 (cytochrome c oxidase assembly factor 6)
- COPB2 (coat protein complex I subunit beta 2)
- CORO2A (coronin 2A)
- COX16 (cytochrome c oxidase assembly factor COX16)
- CRACR2B (calcium release activated channel regulator 2B)
- CREB3L4 (cAMP responsive element binding protein 3 like 4)
- DNAJC19 (DnaJ heat shock protein family (Hsp40) member C19)
- DTNB (dystrobrevin beta)
- EFNA4 (ephrin A4)
- EIF2A (eukaryotic translation initiation factor 2A)
- ELMO3 (engulfment and cell motility 3)
- EN1 (engrailed homeobox 1)
- ESRP1 (epithelial splicing regulatory protein 1)
- FOXA1 (forkhead box A1)
- GGCT (gamma-glutamylcyclotransferase)
- GGPS1 (geranylgeranyl diphosphate synthase 1)
- GK5 (glycerol kinase 5)
- GMPS (guanosine monophosphate synthase)
- GOLPH3 (golgi phosphoprotein 3)
- GRHL2 (grainyhead like transcription factor 2)
- H2AC18 (H2A clustered histone 18)
- H2AC19 (H2A clustered histone 19)
- H2AC6 (H2A clustered histone 6)
- HEBP2 (heme binding protein 2)
- HID1 (HID1 domain containing)
- IQANK1 (IQ motif and ankyrin repeat containing 1)
- JTB (jumping translocation breakpoint)
- KDF1 (keratinocyte differentiation factor 1)
- KLK3 (kallikrein related peptidase 3)
- KRTCAP3 (keratinocyte associated protein 3)
- LRRC26 (leucine rich repeat containing 26)
- MAL2 (mal, T cell differentiation protein 2)
- MAP3K13 (mitogen-activated protein kinase kinase kinase 13)
- MEAF6 (MYST/Esa1 associated factor 6)
- MESP1 (mesoderm posterior bHLH transcription factor 1)
- MESP2 (mesoderm posterior bHLH transcription factor 2)
- MFN1 (mitofusin 1)
- MRPL3 (mitochondrial ribosomal protein L3)
- NAALADL2 (N-acetylated alpha-linked acidic dipeptidase like 2)
- NAXE (NAD(P)HX epimerase)
- NHSL3 (NHS like 3)
- OAZ3 (ornithine decarboxylase antizyme 3)
- OVOL2 (ovo like zinc finger 2)
- PDCD10 (programmed cell death 10)
- PHOSPHO2 (phosphatase, orphan 2)
- POLR2H (RNA polymerase II, I and III subunit H)
- PPCS (phosphopantothenoylcysteine synthetase)
- PRAC1 (PRAC1 small nuclear protein)
- PRAC2 (PRAC2 small nuclear protein)
- PRR5-ARHGAP8 (PRR5-ARHGAP8 readthrough)
- PYCR1 (pyrroline-5-carboxylate reductase 1)
- RAB25 (RAB25, member RAS oncogene family)
- RAB3D (RAB3D, member RAS oncogene family)
- RNF7 (ring finger protein 7)
- RPL35A (ribosomal protein L35a)
- RYK (receptor like tyrosine kinase)
- SERP1 (stress associated endoplasmic reticulum protein 1)
- SLC35D4 (solute carrier family 35 member D4)
- SLC50A1 (solute carrier family 50 member 1)
- SPDEF (SAM pointed domain containing ETS transcription factor)
- SSR3 (signal sequence receptor subunit 3)
- STEAP1 (STEAP family member 1)
- STRBP (spermatid perinuclear RNA binding protein)
- STX19 (syntaxin 19)
- STYK1 (STY kinase 1)
- STYXL1 (serine/threonine/tyrosine interacting like 1)
- SYNE4 (spectrin repeat containing nuclear envelope family member 4)
- SYNGR2 (synaptogyrin 2)
- SYNJ2BP-COX16 (SYNJ2BP-COX16 readthrough)
- TC2N (tandem C2 domains, nuclear)
- TM4SF1 (transmembrane 4 L six family member 1)
- TMC4 (transmembrane channel like 4)
- TMED3 (transmembrane p24 trafficking protein 3)
- TMEM134 (transmembrane protein 134)
- TMEM210 (transmembrane protein 210)
- TMEM254 (transmembrane protein 254)
- TMEM87B (transmembrane protein 87B)
- TMPRSS3 (transmembrane serine protease 3)
- TOP6BL (TOP6B like initiator of meiotic double strand breaks)
- TPD52 (tumor protein D52)
- TRPM4 (transient receptor potential cation channel subfamily M member 4)
- TRPV6 (transient receptor potential cation channel subfamily V member 6)
- TSLIG3C (tRNA splicing ligase complex subunit 3C)
- TSTD1 (thiosulfate sulfurtransferase like domain containing 1)
- YIPF1 (Yip1 domain family member 1)
- ZBTB42 (zinc finger and BTB domain containing 42)
